# DNA-directed RNA polymerase complex (GO:0000428)

Organism: Caenorhabditis elegans
Source: WormEnrichr library GO Cellular Component AutoRIF
Set type: genes linked to the term through PubMed papers that mention both

Genes (24):
- ser-5 (G-protein coupled receptors family 1 profile domain-containing protein)
- set-1 (Histone-lysine N-methyltransferase set-1;SET domain-containing protein)
- rgr-1 (Mediator of RNA polymerase II transcription subunit 14)
- npp-13 (Nuclear pore protein)
- wdr-5.1 (WD repeat-containing protein wdr-5.1)
- lin-14 (Protein lin-14)
- hsp-16.2 (Heat shock protein hsp-16.2;SHSP domain-containing protein)
- snpc-4 (snRNA-activating protein complex subunit 4 homolog)
- rbbp-5 (Retinoblastoma-binding protein homolog 5)
- npp-3 (Nuclear Pore complex Protein)
- prde-1 (piRNA biogenesis factor prde-1)
- ser-2 (G-protein coupled receptors family 1 profile domain-containing protein;Tyramine receptor Ser-2)
- pal-1 (Homeobox protein pal-1)
- rrf-3 (RNA-directed RNA polymerase)
- lin-28 (Protein lin-28)
- hrde-1 (Argonaute protein hrde-1)
- imb-1 (Importin N-terminal domain-containing protein)
- rsr-2 (SRRM2 protein homolog rsr-2)
- dpy-22 (Mediator of RNA polymerase II transcription subunit 12)
- div-1 (DNA polymerase alpha subunit B)
- prp-8 (Pre-mRNA-splicing factor 8 homolog)
- pie-1 (Pharynx and intestine in excess protein 1)
- skn-1 (BZIP domain-containing protein;Protein skinhead-1)
- let-19 (Mediator of RNA polymerase II transcription subunit 13)
